# RUNX1 21571218 ChIP-Seq MEGAKARYOCYTES Human (part 1 of 2)

Organism: Homo sapiens
Source: Enrichr library ChEA 2022
Set type: target genes near binding peaks of a transcription factor in ChIP experiments
Resource: https://maayanlab.cloud/chea3/

Genes (4172):
TBCB, TMEM216, SP1, ADNP2, PZP, KCNJ12, PRPSAP1, TRIM52, RPL22L1, VSIG10L, PANX1, FAM53A, KCNIP1, TUSC1, ABCA3, PNKP, NARS2, BET1L, ZYX, XYLT1, SDHAF2, SPATA13, PDLIM1, SLC1A5, UBE2V1,
FBXL5, CD55, REEP5, WDR7, ADCK5, SP100, RHOB, MYLIP, TEX2, PIGT, BHLHA9, MANBAL, EPOR, TOR2A, SH2D4B, MKKS, RINL, CHRD, CCDC142, POR, ATG16L2, SLC7A5, EIF3J, EPHB2, PI4KA,
AKTIP, INTS4, PRDX2, FOXD3, PPARGC1A, BANP, FAF2, PYROXD2, TCP11, GAR1, FGD2, SLC17A7, DCAF6, CSK, MINK1, ATXN1, IER2, TSPAN14, CDC42EP3, CLK3, SWAP70, CPT1A, NIPAL4, APOL4, TNFAIP3,
SPTY2D1, GRHL1, ATP6V0D2, XIRP1, EVI5, CIZ1, GCLC, MAPKAPK2, DYNLL1, LTF, GGTA1, LRFN1, HEATR4, RBM25, AGPAT5, DACT3, DNM3, TMEM186, EEPD1, HPS5, GPC6, RPN1, HECA, HIVEP3, GLIS1,
LRP5, GLB1L, ARHGAP29, DUSP10, IFT57, SMG1, ZNF527, MYH9, ATXN7L2, CX3CR1, PIK3CA, KIF7, TNKS, COMMD1, CYP4V2, SLC30A9, NDUFV2, SIK3, PRCP, RTF1, PANK1, HNF4A, EEF1B2, ST7, KCTD15,
NFE2, SP7, PRDM10, SLA, MLPH, KIF1B, MRPS5, ACAP2, ARAF, ANKS6, PEPD, ZCCHC14, CPXM2, BAGE3, PARD3, RPLP2, HOXB1, DDX3X, RIT1, OTUD7B, CSGALNACT1, HMGB1, PTS, PPIE, AK7,
VIL1, MEN1, BACH2, TMCO1, BCAR1, JAZF1, PURB, CSRNP1, MMP9, TNS1, CYP24A1, CCDC134, ZNF687, PHACTR4, TECR, CKB, KLHL3, ZNF585B, ZNF564, CTSA, FGFBP3, AGR3, CYP2A6, CORO6, SORCS1,
UQCRH, ARL2BP, SEC22B, TAF6L, SPAG6, GAS7, DYNC2LI1, MAPK1, P2RX4, SH3KBP1, ACAD8, RFXAP, WIPF1, RXRA, NUDT5, MAP3K2, IL17RA, CFL1, NLRX1, CSPP1, UBC, VIM, TSNAX, OTOP2, RRM2B,
TM2D2, IMP4, PITPNC1, ABCB10, GIGYF2, RAB31, TMEM141, UBE2Q1, CLEC16A, ZNF879, EHD3, RNF213, SYK, LIPN, PAFAH2, S100A4, IRF2, WDR77, NINJ1, DPF1, BTD, ATP1B1, YIF1B, PHF13, ATP13A2,
ZFR2, BHLHE40, EPS8L2, FAM20C, GJB2, ATF7IP2, MDP1, NEDD9, SSBP2, NR4A2, RBBP5, TRAF6, PRDM8, TMEM25, BRWD1, CEP68, RNF166, GNG8, PPA2, SMAD3, AGAP1, IL7, USH1G, TAS2R40, VEZF1,
FOXO4, SF3A1, REV3L, HDGF, EPHA2, EIF3B, PLEKHF1, FBXL15, NKD2, LUC7L, MRPS35, CCDC122, CLCN3, FLOT2, SSX2IP, EIF1, GNPNAT1, CEP70, CACNA1H, SLC2A1, UBR3, DDHD1, FCN3, DCXR, NEURL1B,
NSMCE1, SNX8, EIF2AK1, GDPD3, RAB40C, KLF11, TUBA1C, MMP10, ZDHHC5, ZNF710, KLHL12, ATRN, GPR35, RFX1, RSU1, PSMA5, NPTX1, RALGPS1, TSPAN9, AUP1, CLTC, ACTR5, ASNSD1, GRHPR, ADNP,
CCND2, ZC3H15, AFF1, NBEAL2, ETNK1, ELP2, BTRC, CHD3, ZNF221, CD19, TPM1, UCN3, CARD10, ORMDL1, ZNF554, COTL1, ATG7, SH3RF3, ZNF230, PNPT1, NTN5, ALG8, KIAA0040, DCST1, PGAP2,
ZC3H6, SNX12, NKIRAS2, FSCN1, GPR65, PBRM1, RPL39L, ELL2, NBPF14, LTC4S, MRFAP1, DDB1, STAT3, NUDT3, DEFB115, MRPS12, CHTF8, SPTBN1, ETF1, ZNF683, MBP, LAP3, EXOSC7, PRKCA, DTNB,
TNFRSF12A, PIGL, ERCC1, PCMT1, BANK1, TMEM127, RCN3, TEF, TATDN1, TNIP1, RPRD1A, ZNF181, UFSP2, CCR6, PPM1M, CSPG5, FAM78A, ZSCAN22, PRKAB2, CSDE1, MAP3K4, TUFM, CCT2, FBXO33, PHRF1,
TBC1D20, GAN, PPM1G, XPNPEP2, OSBPL1A, ADCY6, WWP2, IPPK, GTF2A2, ARPP19, DEGS2, BCLAF1, SMAD7, SIGLEC6, ZMYND19, SLC46A1, ATM, EPN2, ULK2, UNC50, TICAM2, TMC8, SIRPB2, PIGU, RCOR1,
MYCBP2, LRRC49, ZP3, FAM184A, SARS2, AGPS, GRIK4, PDLIM5, VCPIP1, TFPT, SLC6A6, OTUD5, TIGD4, MGRN1, PRPF6, SCAMP1, APEH, OSCP1, NFU1, TAF10, FLYWCH1, PRDM16, DPY19L4, ZBTB3, TMPO,
ANP32E, POLR2H, SCAMP4, FBXO11, ZNF367, RNASET2, CKAP5, CAPN10, FAM187B, GRIN1, ZFPL1, NCOR2, TFAP2E, CNTNAP2, PDZD8, SPARC, GPRIN2, SREBF2, ITGA1, PSD2, THOC1, NXPH3, DAPK3, SETD1A, OR52A1,
SEPHS2, TTLL9, NT5C2, NES, SUMF2, COPS8, CTNNBIP1, DYM, OTUD4, DAPK1, APBB1, INO80D, OLFML3, MFNG, NDST1, NDUFS8, ACP5, SSR1, TIPE3, EEFSEC, ADCY7, GSPT2, MMEL1, MLLT11, ZMYM4,
UBE2W, PGPEP1, PTPN12, PLXNA4, GFER, SMC3, MAN1C1, INPP5A, CYP2W1, FASLG, CMIP, SLC26A5, AHR, SDC1, TMEM164, EHD2, SRD5A1, RALGAPA2, ZNF397, STK17B, RPS14, SLC37A3, PADI4, SPCS1, TRPV5,
RPL5, RARRES2, ZBTB4, SKP2, GTF2F1, KCNA2, ATG10, FXYD5, CTNND1, SCARB1, PPP1R9A, MRPS6, WDR1, SLC25A45, SIVA1, SEC31A, ZNF512B, MBD2, RIC3, HDAC5, TARBP2, EPB41L5, TPP2, VEGFA, CNOT8,
CLCN6, SYTL3, PECAM1, SYNGAP1, TRPM1, ZBTB16, AGPAT3, GLTPD2, CHN2, ACBD4, CYTH2, PNPLA3, ZNF547, ZNF639, NEURL3, MTIF3, IER5, ARID3B, BAHCC1, GMDS, CRADD, ITGA4, KCNMA1, IPO7, ZBED5,
SCUBE3, ZNF420, AP2A2, SAC3D1, ZBTB39, MTMR14, EPHA4, EPS15L1, MFN1, LEPROT, HSPG2, ZNF529, MAPK7, SCD5, TFIP11, UPF3A, NUCKS1, PTOV1, ANKRD46, CD82, VRK1, DCLRE1C, SPAG8, LRRC32, PHIP,
NDUFA13, MRPL24, PYGO2, RTN4RL2, MBLAC2, MRPL39, ZMIZ1, PPIG, KDM4C, NTRK2, TRAM2, TMOD3, SLC25A46, RABGEF1, ABO, OR2S2, GCA, EGLN1, MRPS24, WNT10A, CPEB2, AKT1S1, HIF1AN, CCDC38, TRPM5,
SMPD2, HTT, PKHD1, MNT, PIP4K2B, CHRAC1, EZH2, CLEC3B, PDCD11, TGM2, TRIP13, STARD8, EGFR, LRRC31, GOLGA2, DOK1, ATG4C, EFNB2, MAPKAPK3, ATAD2B, PRR5, SVIP, MBOAT7, ACADSB, RPS6KA1,
DDX6, PRMT5, IRS2, FNTA, TNRC6B, UBE2QL1, PELI1, GTPBP3, DUSP14, PNPLA6, DLEC1, PLEKHB1, CD1A, WDR93, ERLIN2, CBX3, HCN2, OR7C1, OIP5, LETM1, RDH10, HES1, BCR, CRMP1, DUSP19,
ARMC7, ARSA, TMEM106C, HPDL, NOP14, RPS6KA2, VPREB1, NR4A3, TRIM24, MRPL41, GRB7, DTHD1, RGL1, KCTD10, ADCK2, SYT2, ZNF550, C2CD4A, ABCC1, SMAD2, SNRPA, PBX1, COLEC12, IQGAP2, TAL1,
DDX19A, CLTB, PSMA4, DOHH, MUC4, CD28, CDC42EP4, CSPG4, SUCLG1, ZMYND10, MTMR12, RASA1, HSPA9, SACM1L, ZBTB17, NUDT9, DENND2D, CCL2, TMEM18, PHF20L1, DNMT1, MECOM, IL9R, CYP46A1, CDC42EP1,
OR8D1, GPR78, CREBZF, DYNC1H1, ARHGAP1, BCAN, GPR26, TMEM67, ORAI1, RAI1, NCOA3, ESR1, WDR53, NTN3, CDKN2AIP, COPE, MAT2A, DENND2A, SPN, PARVB, MDM2, CAMK1D, LGALS2, RPS9, DGKG,
EFR3A, PADI1, QSER1, TNFRSF10D, NFIB, BCKDK, ZNF418, TGS1, TMEM229B, GRM4, SFT2D1, SMARCA2, TEX14, PIGW, CSRP1, ZNF444, LACTB2, SNAP29, NCK2, PDIA5, AMBRA1, RAB5A, B3GNT7, TRMT61B, ARFRP1,
INSR, CHCHD3, MKRN1, ZNF706, RPS19, DHH, GGA1, MUC1, SEC24B, KCNN3, MED13L, PTPDC1, ITGAL, TG, ADAT3, COG2, STK17A, DIS3L, ZNF501, AQP2, ATXN7, FASTKD4, GAPDH, PPARD, EIF6,
DPP8, MTHFR, NFE2L1, DRC4, PTDSS1, ZNF543, UBB, PIP5K1B, DPM2, PGM3, GYPC, TXNDC17, CDY1, CCDC148, OGG1, PIAS2, PIRT, XBP1, OCIAD1, CCDC121, SF3B1, NOL7, TMEM39B, GOLGA7, MSL1,
NXT1, ADIPOR2, STAT2, ABL2, RBMXL1, MTHFD1L, PTK2, MAST1, ZSCAN5A, SIRT5, UPK2, ZNF277, SH3TC1, UBFD1, TUG1, KBTBD6, TMEM158, EIF4EBP1, KRABD3, IKBKB, ODF2L, PHACTR1, KHK, MRGPRX2, PRKDC,
PILRB, TOMM5, SNRPA1, CPLX2, KLHDC10, SLC33A2, JUND, ZBTB11, FEM1A, KCNJ15, TRIAP1, NSL1, WDHD1, ERRFI1, GADD45G, EME2, ZNF652, B4GALNT4, SCOC, SH3GLB1, PKN2, SEH1L, TNFRSF1A, CPN2, CCNC,
DAND5, TP53I11, PIH1D1, VAC14, PDE6D, ARHGAP30, ARL5A, SCD, ST3GAL4, PTTG1, LRPAP1, TRAF3IP3, GRIN2D, ZNF629, KCNAB1, C1QTNF8, SLC1A4, STX4, FKBP1B, CCDC57, PDCD1, SKAP1, GPHN, CD81, ZFP90,
GPR12, ARID5A, PLA2G15, TRAP1, HTR1D, FBXO8, CTDP1, JAK1, CCDC33, SH3BP1, ACTR1A, STK11IP, SRFBP1, ZFYVE28, BAGE, NDUFA2, FZD8, IQSEC1, OR8G5, PIAS3, RPGRIP1, DNHD1, PLEKHO2, ICA1, NCAPG2,
LRRC8B, NFKB2, ZCWPW1, BMPR2, DYNC1I2, TSPAN16, API5, CDR2L, ZNF354A, CROCC, RALGDS, FNBP1, PPIB, DHTKD1, PPIAL4A, RTP3, RRAGA, PDCD10, GLIPR2, HTRA2, TMEM106A, BCKDHA, CUL4A, RPS6KA4, FUT4,
RAB3GAP1, ARID3A, GNPDA1, GABBR2, KLHDC1, DPYSL2, EBAG9, PARN, MRPL49, GUK1, RMND1, COPS7A, MYO7A, TOR1A, ZBTB35, CAPRIN2, GATC, KIAA0319L, MUC2, DHRS4, PLEKHF2, STYK1, LPA, CCT7, RNASEH2B,
DNAJC28, CLCN4, CRYGS, DERL3, ANXA5, FSD1L, MIER1, BOD1, GPR132, NCOA2, YPEL5, KLF6, CSTF2T, ABI1, AVP, RIN1, RASGRP2, CITED2, INPP4B, ESYT2, DDX5, ERI1, KIAA2013, ESYT1, BTG2,
SPSB3, CCDC47, STRN4, DCP1B, GALNT1, SOD2, AFAP1, CFD, SRC, FOXL2, CLDN22, RAMP1, ANKRD13B, MAP2K7, NR1H3, BMP1, DPY19L3, PKIA, POLG, CAMK2D, KIF5A, KCNQ2, TCF3, TSG101, HSP90AB1,
BTBD19, IPO4, CEP192, NFATC2IP, SHISA5, ISOC2, UBAP1, TLL2, PRIM1, TOR1AIP1, AOAH, STAG1, SAAL1, SDHAF1, BCL6, IVNS1ABP, FCHSD2, BSN, OPCML, POU4F3, GPR19, MTHFD2, FAH, TXNRD1, ATF4,
AKR7A2, PLLP, GOPC, INSIG1, KLHDC4, WDR75, DEDD2, SH3BGRL3, BCAT1, CBX8, UBQLN1, RABGGTB, DCAF17, TRMT61A, CD180, ZNF3, NXF1, AVPR2, FAM8A1, ZNF674, ATN1, RCBTB2, TLE4, GSG1L, OPHN1,
BRPF3, ZBTB7A, ZGPAT, ZNF716, EIF2B2, DSCC1, KREMEN1, CBFA2T3, TMEM131, ITFG2, GRIP1, UXT, PPM1A, VPS13D, SLC35F5, GOLGB1, MRPL1, HCFC1, KLF9, SETD5, GPT2, TRIM55, HEXIM2, EVL, RFC4,
UTRN, CABLES2, VPS16, XCR1, MRPL12, AMIGO3, PSMD13, CEP170, AVL9, LMO1, SECISBP2, KCNQ3, ZNF771, EMID1, LAMC1, DDI2, NME7, UGDH, SLC17A5, DHRS13, PRKCB, DNAJC2, SLC16A7, YTHDF1, CDS2,
PCF11, MYO1C, SLC35A2, MOCS3, SCN9A, SLC31A2, RABAC1, PLD6, CNPY3, NFATC1, LBP, PRKCI, EPDR1, GLRX3, BNIP3, LAPTM5, CSAD, SAP30, TBCEL, SH3BP5L, U2AF1, CD99, FCN1, THOC6, ST8SIA6,
GLT8D1, MLNR, SLC6A12, DMAP1, RSRC1, WDR70, DOCK4, PTP4A2, SOCS4, P2RX7, CHRNE, OPA1, ZNF48, LAMB2, RAB27B, PRAP1, NIPAL1, DUSP1, MAP7D1, PLEKHA6, BFSP1, UQCRC1, CAMLG, ATL2, NFATC4,
PES1, PHF12, SLC13A2, NCF2, ENKUR, MANF, PEBP4, CALML3, PFN4, TGFB1, MEIS1, SENP8, PABPC1, PTGER3, CDKN2D, SERPINE1, THAP9, TMEM44, PTGES2, PDIA6, CD3D, CHD7, PIK3R1, ALOX5AP, ATP6AP2,
TNFRSF19, DDA1, FYCO1, TIMP1, ANAPC13, MAP4, FUS, PARL, SNRPN, PURA, CAT, SLC45A4, CNNM3, ARPC5L, IFRD2, TMEM209, LIN54, ZCCHC8, TM9SF1, CD300A, SYT7, ZNF331, ARHGEF4, MTA2, HAO1,
ID2, DGUOK, PWP1, ZNF446, IDE, SKIL, FRMPD2, CRB2, SORCS2, CALU, BCL3, MPHOSPH6, NR2C2AP, AGFG2, PPP2CA, ANKRD13D, METTL5, PIAS4, ANKRD11, FKBP1A, HIPK2, GNB2, RAVER1, LOC93622, VPS8,
SLC35H1, LRRC8D, SRP54, MAP2K1, IFI16, LGR6, SMPD1, ARHGDIA, SORBS3, MAGEL2, MAP3K8, PRM1, HECTD1, PSD4, CPZ, MLLT10, COX18, WBP2, ACOX3, NCDN, CUBN, KCNC3, XRCC4, FBXO34, HERPUD2,
SERBP1, PKD1L1, RHOBTB3, BRD9, CTU1, SFXN5, MPPE1, MTA1, DMRT1, TBL1X, GRID1, CHST6, RNF40, RNH1, CCNT2, MED9, ZFYVE9, DYNLRB2, LDB1, RAB37, THRAP3, TSFM, TRIT1, SLC2A3, LGALS3,
MAX, NFIX, PLEKHG3, STXBP5, MEF2D, RAD51AP1, LYSMD4, UBE2I, CORO1C, MDGA2, CSNK1D, FYN, RSL24D1, ABRA, ARHGAP9, DMWD, SPTBN4, HSPA5, DRC8, SCAP, POFUT4, ZCCHC7, PRP4K, PLCG2, ATP6V0C,
LAT2, FYTTD1, OBP2B, THEM4, MAD1L1, ZNF511, RPS29, OSBPL11, TIGD5, HEXIM1, TGOLN2, CS, CAMK2A, TYRO3, ADAMTS12, GADD45A, VEGFC, SHANK3, TOR1B, TAF15, CHIT1, KANK4, SRPK2, COMMD10, KIAA0232,
CRY1, CYTH4, LOXHD1, DNAJC5B, CHMP4B, PRKAR2B, MPP7, GSTCD, NAT10, NARF, MFF, SFT2D3, SNX17, MYO1D, SLC25A23, MAN2B2, LIX1L, STMN1, ZC3H3, ASAP1, NINJ2, GBF1, SMG5, UBE2M, UBE2J2,
AP4M1, SPRY4, VCF1, SEC22C, PPP2R5A, TSNARE1, OR51B6, GHSR, CHCHD4, STON2, NKIRAS1, RNF44, ZNF10, XPO1, ST6GAL1, PPIL2, DIP2C, MBOAT2, CC2D1B, PXMP2, L2HGDH, C2CD4B, SOCS3, KLRF1, PRSS16,
CAND1, SYNE1, SSBP4, WDR88, E2F4, LZTR1, GRTP1, PIGF, MFSD2B, TSPY4, TINF2, ZNF24, RPTOR, ABCC10, YY1, VPS33A, ADORA2B, ZNF749, ABHD6, RAB33A, SMARCB1, ALKBH2, EIF2B4, RNF123, DYRK2,
KRT17, AP1G1, NOTCH1, USP34, TIPE2, KIFAP3, OXT, ACAP3, RALBP1, RRP7A, PARS2, INVS, JPH3, BIVM, IGLL1, HIRIP3, MAP1LC3B, RGS13, THNSL1, POLR2C, ZC3HAV1, MCF2L, PDS5B, AK3, MATK,
SLC38A1, GOLM1, PRCD, GNAS, SUGT1, CCDC30, ANKRD29, FOXS1, ACTL7B, FAM13C, CASP3, PLA2G6, BCAS1, MOSPD3, USP22, C5AR1, UNC5A, ANKRD13A, SNX14, ACTR6, BZW2, ITGA5, ZNF787, MUTYH, ZNF592,
PRKACA, ADAP1, SS18, ADAM8, DDX59, FSTL4, NFIC, MRPS18A, LMNA, CMPK1, INHA, CHMP7, KRIT1, MESP1, SUMO3, GNPTG, SOX12, CNDP2, RPL18A, MPZL3, RUFY2, TRIP11, TBCC, ARHGAP27, PLAT,
MYH10, DLGAP4, STK10, LRRFIP2, FGD5, DYRK1A, VANGL2, PIGC, CCDC9, NOP56, MRPS14, RFFL, AZI2, CES2, CD72, ADIPOQ, NUCB1, UGP2, IGFBP7, ZBTB20, TMEM168, GRB10, ABCB6, KIAA1549, AQP9,
PLXNB2, ISYNA1, NLRP5, CAPN1, SLC35A4, PCP4, KDM4B, APOLD1, RPP40, TRERF1, LARP1, CEACAM16, ADK, SIGLEC8, CHFR, TPRA1, BUB1B, GRHL3, RPL27A, TMEM86B, LATS1, F11R, TFAP4, HPSE2, CCDC28A,
USO1, IDI1, LTK, PHF5A, PI16, MAGOH, DNAJB8, EML2, TRIM56, CADM4, NUBP2, ANXA7, MORN3, NT5DC3, HRH2, NDFIP2, BMP8B, LATS2, SCUBE1, HNRNPL, XTBD1, KLF17, S1PR4, RUNX1, DLGAP1,
DDX28, USP5, NAPA, IFRD1, TLR10, PLCXD2, SEC23B, SV2C, PLCL2, ADAM15, RPS6KA5, TECPR2, MRPS18C, TBC1D8, ATP2B4, GPR21, TAX1BP1, SPIRE2, USP18, SLC3A2, TMEM177, PHF3, PRCC, FTSJ3, TRABD,
MMACHC, SUPV3L1, UBE2E1, NT5DC1, RPL29, COMMD9, RNF157, AGFG1, PHF2, RXRG, ARHGAP6, NT5C, SFRP5, CAPN11, GGH, ZNF700, RGS10, PLEKHA8, DAPK2, LDLRAD2, UBASH3A, HMGXB3, CLSTN3, ZNF281, GMPR2,
NR3C1, QTRT1, CCDC157, NSFL1C, ECE1, SRRM1, ASB6, AMD1, MAG, PDGFC, EP300, CTXN1, ZNF142, MAP2K2, GNB1, BIRC2, RALB, CHRNA1, SPA17, FKBP5, GLOD4, VPS13B, NUP133, NMUR1, SIRPD,
ETV5, GRB2, FADD, ARF6, KDM3B, LCP1, LANCL2, ABCG1, HCFC1R1, RCE1, TSC22D3, HEXA, ZNF224, IL6ST, SYPL1, ACADM, LAT, CPNE7, NEK6, GPR143, ZNF274, ZCCHC9, SLC25A15, AKAP8L, CDCA5,
ZFC3H1, COL5A1, NUFIP1, ARF5, LPAR5, MKNK2, KPNB1, SNX27, MZF1, LZTS2, ELF1, BLVRA, TAOK3, SCAI, MYO19, TBXA2R, PRDX1, CEBPA, PRKRA, LHFPL4, ENTPD5, UBXN7, ZNF140, PMP22, STK25,
THSD4, USP4, CAPN14, ZNF691, MKRN3, GNB5, NCBP2, PRKCE, COPB1, TCF4, SNAPC5, ZNF276, RPAIN, ELOVL1, CLIC4, STAM2, FBXO17, TAC4, PDHB, RBX1, ARF3, NR1D1, ZNF516, UGGT2, TRAPPC4,
HSD11B1L, ALOX5, RARA, TIGD1, EXOSC9, KIAA1958, PNPO, SETD2, TRIM7, RNASE1, RPL23, PWWP2B, CEP135, HS1BP3, DUSP9, TICAM1, NBEA, UBTF, PRKAR1A, SERTAD2, LYSMD3, ATG5, MEX3A, HPCAL1, USP36,
LCOR, TBC1D14, GALNT9, MED11, CPAP, DRD4, ZNF621, DISC1, FAM89B, CTNNB1, HEXB, PTPN14, USP6NL, ASB1, GABARAPL1, RBM4B, TET1, BCDIN3D, EHD1, DOCK10, PTK2B, LIMD1, APH1A, RASAL2, TMEM41B,
ACTR3, ZNF648, AGTRAP, CHST5, FCRL4, TYROBP, SNAI1, CTBP2, ZNF497, ZNF740, SRRD, FAM81A, CHST12, LRRC14, UBL5, GABPB1, YWHAB, KCNN1, TBC1D2, THUMPD2, KDM5C, GJA4, TNFSF14, RBM18, STARD4,
SIRT1, QSOX2, SLC7A1, KCNA3, PKMYT1, HIC1, C3, ABTB2, GLDC, TDRKH, TRIM25, KCNQ4, HERC1, PILRA, BMP2K, JAG2, TRAF5, ZNF627, TBC1D22A, ASPRV1, MMAA, PIK3R2, VASH1, SERP2, FBXL17,
TXLNB, PMAIP1, MED12L, RNF141, RNF187, ANKRD55, DGKZ, SHROOM2, TMEM97, LYPLA1, PDP2, TACO1, COL25A1, PRMT3, MAGIX, CYP1B1, DOK2, PRR19, ST6GALNAC4, PHLPP1, PARP11, AMHR2, TRIB1, LMX1A, JAKMIP2,
ZNF180, SYVN1, FAM81B, SCPEP1, DUSP22, B4GALT3, FUT8, TRAPPC5, WDR54, GYG1, TSN, LEF1, FNDC3A, SLC7A6OS, CTSE, JUNB, TSKU, CNR2, PAPOLG, CLPTM1L, ATXN2, CLASP2, THBD, FREM1, TUBG1,
HELLS, ZBTB45, ZNF174, SNX20, DAGLA, PLCB2, HRAS, PIGN, ATXN7L1, UMODL1, MICAL1, CALR3, COL6A1, ST3GAL2, PPP1CC, KCNQ1, FOXN2, LBH, CKS2, FBXW11, STAT5B, TSEN34, WASF3, DUS1L, RAB11FIP1,
MED10, DDX23, IQGAP3, NR4A1, ADD1, HECTD3, MED23, ID3, TMEM130, WDR18, ACAA1, AP3M2, ZNF692, YWHAZ, NEK7, ZFP28, RAB11B, MYOM2, INHBC, ZNF784, PTPRN2, INSIG2, ANXA4, CIMAP1D, SHC4,
CCL17, SPOPL, TOP2B, USP31, USP48, TOM1, MEIS3, EHBP1, HSD11B1, BPI, KBTBD7, TRAK2, IDH3B, EEF1A1, SMARCD2, VPS37C, GRPEL1, CDH23, DR1, TOLLIP, RMND5B, ERG, DLST, TMEM11, TXNRD2,
MVK, GLCCI1, TMEM117, N4BP1, PALLD, SRGAP1, ADCY2, FECH, PDE9A, GABRG1, ATP1A1, STAT5A, EIF2AK4, TNS3, NDUFA3, DUSP23, MXRA7, ESR2, NRGN, ACBD6, RTTN, RAB5B, PCNT, ZNF829, GNL3,
LYPLAL1, ATL3, FARS2, RAP1GAP2, CLU, RNF146, PRDX5, ZSCAN23, PTDSS2, GNG7, BANF2, SERPINE2, DHX57, KPNA4, LIF, ZKSCAN2, PEX10, SYNJ1, ZNF562, PAICS, ABCB9, LIPM, HNRNPA0, GTF2A1, TSHZ1,
FANCI, RPL14, TRAPPC3, GRAMD1B, NBPF6, LTV1, STRN3, ZBTB2, SLC43A3, LRTOMT, FAM124A, LAMC3, AP4B1, ASCL2, CTNNA1, STK4, PRPSAP2, ZDHHC7, OXR1, PCIF1, FCER1G, ACTL6A, GRK5, HNRNPA3, DENND3,
MADD, ODF1, INTS1, AVPI1, NUAK2, PDE4DIP, VTA1, NEIL3, ZNF568, IK, ARHGEF3, ENY2, PPAT, AUTS2, SLTM, DNAJC5, RNASE2, TNK2, COG7, SNX15, CBX2, ZNRF2, CRY2, CANT1, CCDC124,
PRUNE2, MAPKBP1, MIF, HSPH1, ATP9B, SEMA4D, ZNRF3, STX16, FLYWCH2, PDE3B, MORC2, RHBDL3, UBA52, PSMA1, WNT7B, PHF20, F2R, SFI1, HSPB1, CHIC2, RANBP1, ADAMTS10, EPC2, SYTL2, SIGMAR1,
ARL6, ZNF175, SLC38A2, PRSS22, GALR1, SLAIN2, USP16, GAB3, FAM131C, FAM156B, EML1, RELT, PXT1, POLR1B, FAM193A, OTOS, GOLIM4, GAS2L1, LCN15, ZYG11B, IL21R, NOTCH2, ATOX1, CACNA2D3, LTB4R2

Study: PMID:21571218
